Gene set: Human papillomavirus type 56 envelope protein (gene: E6)
Species: Homo sapiens
Database: Enrichr library Virus-Host PPI P-HIPSTer 2020
Set type: human proteins that interact, or are predicted to interact, with a virus or viral protein
Resource: http://phipster.org/

Genes (12):
- APP (amyloid beta precursor protein)
- ARHGEF4 (Rho guanine nucleotide exchange factor 4)
- BAG3 (BAG cochaperone 3)
- ELAVL1 (ELAV like RNA binding protein 1)
- ESR1 (estrogen receptor 1)
- FN1 (fibronectin 1)
- GRB2 (growth factor receptor bound protein 2)
- SRC (SRC proto-oncogene, non-receptor tyrosine kinase)
- STAT1 (signal transducer and activator of transcription 1)
- STAT3 (signal transducer and activator of transcription 3)
- UBD (ubiquitin like modifier D)
- VCAM1 (vascular cell adhesion molecule 1)
